ZNF843 (zinc finger protein 843)
Homo sapiens, ChEA3 tissue library, colon

Content: genes co-expressed with the factor in samples of this tissue

Co-expressed genes (300):
ADGRD2, MORN3, NPFFR1, CIMIP5, CRX, PGBD4, AC110926.4, RBM22P2, SAG, C2orf81, MTO1, ZNF713, KCNA7, ZNF793, MCF2L2, SLC35E3, CFAP97D1, ZNF26, CYP3A43, RP11-307A17.2, DENND2C, CFAP74, ZNF382, RILPL1, ZNF716,
P2RX5-TAX1BP3, TSPAN10, SLC36A2, WDR31, ZNF527, PKD1L2, TRIM72, ZNF445, TRIM73, KIF6, ZBTB8B, MYLK3, HNRNPA1P54, SCD5, SSTR2, OLA1P3, ZNF554, CACNA1A, ZNF99, TTC7B, NANOG, FAM228B, FAM153CP, TERB1, ZNF726,
CCDC122, IDO2, TMEM192, RPS6KA5, CFAP107, CNDP1, RP11-624J6.2, FBXO48, SLC4A5, YWHAQP5, CYP4F8, SHISA9, MOBP, RP11-570L14.1, SLC19A4P, ZIM3, KIR3DX1, PCDHA9, RP5-1000K24.2, PCDHA4, TCF23, ZNF850, CEACAM22P, PLEKHD1, ACBD7,
CLN5, CACNG8, ZNF667, GOLGA6L22, RP11-15G8.1, CFAP251, SLC26A8, ZKSCAN3, TNFRSF9, FAM221A, RP1-34L19.1, GLB1L3, RP11-231P20.2, KYNU, HNRNPA1P40, AC111200.2, ZSCAN30, MLANA, ZNF426, HTN1, ZBTB8A, KLRD1, LIN28A, ATXN3, USP8,
RP11-74M13.4, KIN, ST8SIA5, CYP1A2, TOGARAM2, TMEM116, ZNF8, WDPCP, ZNF891, C2orf92, SLC4A8, CA5A, SEC14L6, LDHAL6CP, OPA3, GALR1, RP5-859M6.1, MGAT4C, MAS1, TMEM78, KCNJ14, RHD, ZNF383, CTD-2521M24.4, FRRS1L,
FLG2, AS3MT, ZNF419, A2ML1, RP1L1, AP006285.1, AP006285.2, LYRM4, CYB5R5, CATSPERG, INTU, HTN3, ASB3, PRSS27, WTIP, ZFP42, CCDC27, KCNG4, FAM227A, DNAAF1, SLC1A6, KIAA2012, CFAP221, PRND, AMD1P4,
KCNB1, OR7D2, RP11-169L17.3, RP11-586D19.1, RP11-362F19.2, ZNF665, CCDC144A, HELB, DRC8, MTRFR, AL354828.1, NME7, DNAL1, C12orf60, SLC36A3, ORAI2, TCAF2, ZNF506, ABCA13, SLC29A4, NKAP, CSPG4P12, RIPPLY3, PSPN, AP4S1,
RP11-809N15.3, PLA2G2C, CTC-539A10.7, CNR2, SLC7A14, ZNF626, AGBL1, SCAND2P, CA5B, OPRM1, ZNF225, DMC1, SFXN2, C5AR2, C4orf36, SYT5, ZNF562, NOS2P3, DOCK8-AS1, CCL16, AP003068.18, SVOP, ZNF431, CHRNB4, RP11-354K4.1,
METTL21A, RP11-444E17.6, ADAM32, HRH4, ARHGAP22, BEND2, CHST12, ZDHHC15, AC017081.1, AC017081.3, DAND5, SRD5A1, RAD51D, CCNB3P1, GRM6, TMEM212, ARL10, ATP6V0A2, ZNF766, CCDC30, TCTN1, ZNF557, PCDHGA8, SCRG1, HAP1,
CALN1, CDC20B, ZYG11A, FGF13, KCTD19, KCNJ6, UNC13C, CYSLTR1, DNTTIP2, PNLIPRP1, EFCAB6, CRPPA, VWA5B1, SLC27A5, CTC-281F24.3, TRMT9B, ZNF347, ZNF788P, CYP27C1, ODAPH, AP1M1, RP11-77H9.1, ANGPT4, RNF222, ASB18,
CASP14, L2HGDH, HYPK, PCDHGA6, CDKL5, CFAP92, AC105339.1, RP11-58E21.1, ZNF791, NIFKP4, ZNF430, OLAH, DRAXIN, C8orf34, CCDC125, ZNF826P, FTO, TCEANC2, PSMD9, AGO3, LCLAT1, EYS, GPR157, CTB-167G5.6, CEP89,
CNKSR3, CTCFL, SV2B, TMC2, GABPB2, CA14, EFCAB12, PDE11A, PINLYP, SLFN12L, SLC47A1, PARP15, ZFP82, CA6, STAC2, ETFBKMT, FAM241A, TAF8, RILPL2, SCLY, POLN, ZNF765, STRC, LCTL, LRRC74B
